CDC42EP4 (Homo sapiens): relations recorded in MSigDB transcription factor motif sets

CDC42EP4 has its expression controlled by ATF3; CREB1; LEF1; MAZ; NR3C1; SP1; SREBF1; TAL1; TCF3; TCF4.